craniotubular dysplasia Ikegawa type
Homo sapiens, Alliance of Genome Resources disease annotations

A craniodiaphyseal dysplasia characterized by childhood-onset short stature in association with macrocephaly, dolichocephaly, or prominent forehead that has material basis in homozygous or compound heterozygous mutation in the TMEM53 gene on chromosome 1p34.1.

Identifier: DOID:0112340
Synonyms: CTDI; TMEM53-RELATED CRANIOTUBULAR DYSPLASIA
Parent terms: is a autosomal recessive disease; is a craniodiaphyseal dysplasia
Evidence codes: IAGP association of genotype and phenotype; IEA electronic annotation

Associated genes (1):
- TMEM53 (transmembrane protein 53): implicated via orthology, IEA based on Tmem53 (Mmu) | implicated, IAGP
